Organism: Drosophila melanogaster
Source: Gene Ontology annotations
Aspect: biological process
Evidence codes: IMP mutant phenotype

Genes annotated directly (9):
- chinmo (Chronologically inappropriate morphogenesis): involved in, IMP PMID:20412771
- Idgf1 (Imaginal disc growth factor 1): involved in, IMP PMID:26887495
- klu (klumpfuss): involved in, IMP PMID:22884370
- N (Notch): involved in, IMP PMID:26887495
- pie (pineapple eye): involved in, IMP PMID:22413088
- rdo (reduced ocelli): involved in, IMP PMID:26887495
- Spn88Eb (Serpin 88Eb): involved in, IMP PMID:26887495
- Sxl (Sex lethal): involved in, IMP PMID:26887495
- tra (transformer): involved in, IMP PMID:26887495

Further genes annotated to more specific terms (2):
lwr, Su(var)2-10

GO term: regulation of stem cell division
Any process that modulates the frequency, rate or extent of stem cell division.
Identifier: GO:2000035
Synonyms: regulation of stem cell renewal
Parent terms: is a regulation of cell division
Regulates: regulates stem cell division
Child terms with annotated genes: regulation of somatic stem cell division (2)
